Organism: Caenorhabditis elegans
Source: Gene Ontology annotations
Aspect: cellular component
Evidence codes: IBA biological aspect of ancestor; IPI physical interaction

Genes annotated directly (7):
- ife-3 (Eukaryotic translation initiation factor 4E-3): part of, IPI PMID:31147388
- pid-1 (Protein pid-1): part of, IPI PMID:31147388
- tofu-6 (Embryonic developmental protein tofu-6): part of, IPI PMID:31147388
- tost-1 (Protein tost-1): part of, IPI PMID:31147388
- mxt-1 (Eukaryotic translation initiation factor 4E-binding protein Mextli homolog): part of, IBA
- pid-3 (Protein pid-3): part of, IPI PMID:31147388
- erh-2 (Enhancer of rudimentary homolog 2): part of, IPI PMID:31147388

Further genes annotated to more specific terms (9):
F57B9.3, ife-1, ife-2, ife-4, ife-5, ifg-1, inf-1, ncbp-1, ncbp-2

GO term: RNA cap binding complex
A protein complex that binds to an RNA cap structure to mediate RNA processing and/or translation initiation.
Identifier: GO:0034518
Parent terms: is a intracellular protein-containing complex
Child terms with annotated genes: nuclear cap binding complex (2); eukaryotic translation initiation factor 4F complex (8)
